# turbinate hypoplasia

Organism: Mus musculus
Source: Mouse Genome Informatics, Mammalian Phenotype annotations of single-gene genotypes

decrease in the number of normal cells in normal arrangement in the turbinate, typically resulting in decreased size

Genes whose perturbation gives this phenotype (3):
- Zeb1 (zinc finger E-box binding homeobox 1): Zeb1<Tw>/Zeb1<Tw> PMID:10669096
- Dlx5 (distal-less homeobox 5): Dlx5<tm1Jlr>/Dlx5<tm1Jlr> PMID:10433912
- Prkra (protein kinase, interferon inducible double stranded RNA dependent activator): Prkra<tm1Gcs>/Prkra<tm1Gcs> PMID:16571658

Identifier: MP:0004477
Synonyms: hypoplastic turbinate
Parent terms: is a abnormal turbinate morphology; is a facial bone hypoplasia
